Organism: Candida tropicalis MYA-3404
Source: Gene Ontology annotations
Aspect: biological process
Evidence codes: IEA electronic annotation

Genes annotated directly (2):
- OPT1 (oligopeptide transporter): acts upstream of or within, IEA
- CTRG_00918 (uncharacterized protein): acts upstream of or within, IEA

GO term: peptidoglycan transport
The directed movement of peptidoglycans, a class of glycoconjugates found in bacterial cell walls, into, out of or within a cell, or between cells, by means of some agent such as a transporter or pore.
Identifier: GO:0015835
Synonyms: murein transport
Parent terms: is a nitrogen compound transport; is a carbohydrate derivative transport
